Organism: Homo sapiens
Source: CellMarker 2.0
Tissue: Cardiovascular system
Condition: normal

Marker genes (2):
- arginase 1: review (PMID 31722535)
- RETNLB (resistin like beta): review (PMID 31722535)

Cell type: M2 macrophage, Cardiovascular system
Cell Ontology: CL:0000890
Papers: Macrophages in Atherosclerosis Regression. Arteriosclerosis, thrombosis, and vascular biology 2019 (PMID 31722535)
